FEZF1 (Homo sapiens): relations recorded in curated interaction databases

FEZF1 interacts with ARK2N (BioGRID) [PMID 33961781]; CAMKK2 (IntAct/BioGRID) [PMID 32707033]; CENPB (BioGRID) [PMID 33961781]; CUL7 (BioGRID) [PMID 33961781]; CUL9 (BioGRID) [PMID 33961781]; CYSRT1 (IntAct/BioGRID) [PMID 32296183]; DGKZ (BioGRID) [PMID 33961781]; FHL5 (IntAct/BioGRID) [PMID 32296183]; GABRR1 (BioGRID) [PMID 16999686]; HECTD3 (BioGRID) [PMID 33961781]; HERC2 (BioGRID) [PMID 33961781]; IFT74 (BioGRID) [PMID 33961781]; IFT81 (BioGRID) [PMID 33961781]; KRT40 (IntAct/BioGRID) [PMID 32296183]; KRTAP1-1 (IntAct/BioGRID) [PMID 32296183]; KRTAP10-8 (IntAct/BioGRID) [PMID 32296183]; LRP1B (BioGRID) [PMID 33961781]; LRP2 (BioGRID) [PMID 33961781]; LRP4 (BioGRID) [PMID 33961781]; MDFI (IntAct/BioGRID) [PMID 32296183]; MTMR4 (BioGRID) [PMID 33961781]; NEURL4 (BioGRID) [PMID 33961781]; P3H2 (BioGRID) [PMID 33961781]; SIRT1 (BioGRID) [PMID 33961781]; SORL1 (BioGRID) [PMID 33961781].
FEZF1 interacts with TLE4 (BioGRID) [PMID 33961781]; ZZEF1 (BioGRID) [PMID 33961781].